Skin Diseases
Homo sapiens, Comparative Toxicogenomics Database

Identifier: MESH:D012871

Marker or mechanism genes (77):
- AKAP9 (A-kinase anchoring protein 9): PMID 16835338
- ALOX12 (arachidonate 12-lipoxygenase, 12S type): PMID 22533443
- APBA2 (amyloid beta precursor protein binding family A member 2): PMID 28720099
- AS3MT (arsenite methyltransferase): PMID 39828879
- ATXN7 (ataxin 7): PMID 16835338
- CCL20 (C-C motif chemokine ligand 20): PMID 16835338
- CCL3L3 (C-C motif chemokine ligand 3 like 3): PMID 16835338
- CCL4 (C-C motif chemokine ligand 4): PMID 16835338
- CCRL2 (C-C motif chemokine receptor like 2): PMID 16835338
- CD44 (CD44 molecule (IN blood group)): PMID 16835338
- CD83 (CD83 molecule): PMID 16835338
- CXCL2 (C-X-C motif chemokine ligand 2): PMID 16835338
- CXCL3 (C-X-C motif chemokine ligand 3): PMID 16835338
- ERCC2 (ERCC excision repair 2, TFIIH core complex helicase subunit): PMID 17050553
- FGFR2 (fibroblast growth factor receptor 2): PMID 22533443
- GADD45B (growth arrest and DNA damage inducible beta): PMID 16835338
- GALNTL5 (polypeptide N-acetylgalactosaminyltransferase like 5): PMID 28720099
- GJB3 (gap junction protein beta 3): PMID 16372802
- GOLGA4 (golgin A4): PMID 16835338
- GOLGA6L7 (golgin A6 family like 7): PMID 28720099
- GSTM1 (glutathione S-transferase mu 1): PMID 16353154
- GSTO1 (glutathione S-transferase omega 1): PMID 17548696
- HSPA1B (heat shock protein family A (Hsp70) member 1B): PMID 16835338
- ID2 (inhibitor of DNA binding 2): PMID 16835338
- IER3 (immediate early response 3): PMID 16835338
- IFNA2 (interferon alpha 2): PMID 12620292
- IL1A (interleukin 1 alpha): PMID 16835338, 22533443
- IL1B (interleukin 1 beta): PMID 16835338, 22533443
- IL1R1 (interleukin 1 receptor type 1): PMID 22533443
- IL1RN (interleukin 1 receptor antagonist): PMID 16835338, 7706905
- IL6 (interleukin 6): PMID 22533443
- INPP5A (inositol polyphosphate-5-phosphatase A): PMID 25759212
- KCNJ2 (potassium inwardly rectifying channel subfamily J member 2): PMID 16835338
- KL (klotho): PMID 9363890
- MINPP1 (multiple inositol-polyphosphate phosphatase 1): PMID 16835338
- MMP21 (matrix metallopeptidase 21): PMID 16984259
- MMP26 (matrix metallopeptidase 26): PMID 16984259
- MTHFR (methylenetetrahydrofolate reductase): PMID 17548696
- N4BP2L2 (NEDD4 binding protein 2 like 2): PMID 16835338
- NDUFB8 (NADH:ubiquinone oxidoreductase subunit B8): PMID 16835338
- NR4A2 (nuclear receptor subfamily 4 group A member 2): PMID 16835338
- OGG1 (8-oxoguanine DNA glycosylase): PMID 16759981
- OR5J2 (olfactory receptor family 5 subfamily J member 2): PMID 28720099
- PDE4B (phosphodiesterase 4B): PMID 16835338
- PELI1 (pellino E3 ubiquitin protein ligase 1): PMID 16835338
- PFKFB3 (6-phosphofructo-2-kinase/fructose-2,6-biphosphatase 3): PMID 16835338
- PHKG1P2 (phosphorylase kinase catalytic subunit gamma 1 pseudogene 2): PMID 28720099
- PIAS1 (protein inhibitor of activated STAT 1): PMID 16835338
- PRSS8 (serine protease 8): PMID 22705055
- PTEN (phosphatase and tensin homolog): PMID 19321504
- PTGS2 (prostaglandin-endoperoxide synthase 2): PMID 15451306
- PTX3 (pentraxin 3): PMID 16835338
- RFX3 (regulatory factor X3): PMID 16835338
- RGS1 (regulator of G protein signaling 1): PMID 16835338
- RUFY3 (RUN and FYVE domain containing 3): PMID 16835338
- SCD (stearoyl-CoA desaturase): PMID 21661758
- SFPQ (splicing factor proline and glutamine rich): PMID 16835338
- SGCZ (sarcoglycan zeta): PMID 28720099
- SKIL (SKI like proto-oncogene): PMID 16835338
- SOD2 (superoxide dismutase 2): PMID 16835338
- SOX18 (SRY-box transcription factor 18): PMID 16835338
- SRP68 (signal recognition particle 68): PMID 16835338
- SSBP1 (single stranded DNA binding protein 1): PMID 16835338
- TAF1D (TATA-box binding protein associated factor, RNA polymerase I subunit D): PMID 16835338
- TNF (tumor necrosis factor): PMID 16835338
- TNFAIP6 (TNF alpha induced protein 6): PMID 16835338
- TNIK (TRAF2 and NCK interacting kinase): PMID 16835338
- TRA2A (transformer 2 alpha homolog): PMID 16835338
- TRAPPC10 (trafficking protein particle complex subunit 10): PMID 16835338
- UBE2E1 (ubiquitin conjugating enzyme E2 E1): PMID 16835338
- USO1 (USO1 vesicle transport factor): PMID 16835338
- USP13 (ubiquitin specific peptidase 13): PMID 16835338
- VN1R31P (vomeronasal 1 receptor 31 pseudogene): PMID 28720099
- ZFAND6 (zinc finger AN1-type containing 6): PMID 16835338
- ZNF267 (zinc finger protein 267): PMID 16835338
- ZNF331 (zinc finger protein 331): PMID 16835338
- ZNF658 (zinc finger protein 658): PMID 28720099
